Amfr
Mus musculus, miEAA, miRTarBase mature

microRNAs (2):
mmu-miR-362-5p, mmu-miR-15a-5p
